GO term: Golgi distribution to daughter cells
Species: Saccharomyces cerevisiae S288C
Database: Gene Ontology annotations
Description: Any process in which disassembled Golgi vesicles are localized into daughter cells upon cell division.
Identifier: GO:0090167
Synonyms: Golgi apparatus distribution to daughter cells
Parent terms: is a Golgi organization; is a Golgi localization; part of Golgi inheritance
Aspect: biological process
Evidence codes: IGI genetic interaction; IMP mutant phenotype

Genes annotated directly (2):
- RET2 (coatomer subunit delta): acts upstream of or within, IGI with YPT11 PMID:18595704
- YPT11 (Rab family GTPase YPT11): involved in, IGI with RET2 PMID:18595704; IMP PMID:18595704
